tacrolimus
Homo sapiens, DrugCentral

Targets (13):
- CYP3A4 (cytochrome P450 family 3 subfamily A member 4): pIC50 6; enzyme
- FKBP10 (FKBP prolyl isomerase 10): pIC50 9.02; enzyme
- FKBP1A (FKBP prolyl isomerase 1A): inhibitor; mechanism of action; pKd 9.398; enzyme
- FKBP1B (FKBP prolyl isomerase 1B): pKd 9.4; enzyme
- FKBP5 (FKBP prolyl isomerase 5): pKi 7.1; enzyme
- IFNG (interferon gamma): pIC50 10.22; cytokine
- IL2 (interleukin 2): pIC50 9.72; cytokine
- IL5 (interleukin 5): pIC50 10.22; cytokine
- KCNH2 (potassium voltage-gated channel subfamily H member 2): pIC50 6; ion channel
- MTOR (mechanistic target of rapamycin kinase): pIC50 9.02; kinase
- PPP3CA (protein phosphatase 3 catalytic subunit alpha): pKd 7.7; enzyme
- PPP3CC (protein phosphatase 3 catalytic subunit gamma): pKi 7.456; enzyme
- SF3B3 (splicing factor 3b subunit 3): pIC50 7.96; nuclear other
